TG(22:1(13Z)/20:0/22:1(13Z))
Homo sapiens, Harmonizome dataset HMDB Metabolites of Enzymes

Link: http://www.hmdb.ca/metabolites/HMDB51476
Set type: metabolite
Association: protein-metabolite associations by manual literature curation
Measurement: association by literature curation

Genes (34):
- APOA5 (apolipoprotein A5)
- CETP (cholesteryl ester transfer protein)
- P4HB (prolyl 4-hydroxylase subunit beta)
- PNLIPRP2 (pancreatic lipase related protein 2 (gene/pseudogene))
- PNLIPRP1 (pancreatic lipase related protein 1)
- CPT1A (carnitine palmitoyltransferase 1A)
- CES1 (carboxylesterase 1)
- APOE (apolipoprotein E)
- CPT1B (carnitine palmitoyltransferase 1B)
- MTTP (microsomal triglyceride transfer protein)
- DGAT1 (diacylglycerol O-acyltransferase 1)
- LIPA (lipase A, lysosomal acid type)
- LPL (lipoprotein lipase)
- CPT2 (carnitine palmitoyltransferase 2)
- MGLL (monoglyceride lipase)
- LIPE (lipase E, hormone sensitive type)
- APOB (apolipoprotein B)
- LIPC (lipase C, hepatic type)
- APOA4 (apolipoprotein A4)
- LIPF (lipase F, gastric type)
- PLB1 (phospholipase B1)
- DGAT2 (diacylglycerol O-acyltransferase 2)
- MOGAT3 (monoacylglycerol O-acyltransferase 3)
- PNLIP (pancreatic lipase)
- SLC27A1 (solute carrier family 27 member 1)
- APOA1 (apolipoprotein A1)
- PNPLA3 (patatin like domain 3, 1-acylglycerol-3-phosphate O-acyltransferase)
- LIPG (lipase G, endothelial type)
- MOGAT2 (monoacylglycerol O-acyltransferase 2)
- PNPLA4 (patatin like domain 4, phospholipase and triacylglycerol lipase)
- CD36 (CD36 molecule (CD36 blood group))
- CEL (carboxyl ester lipase)
- MOGAT1 (monoacylglycerol O-acyltransferase 1)
- APOC3 (apolipoprotein C3)
